Organism: Homo sapiens
Source: Alliance of Genome Resources disease annotations
Evidence codes: IAGP association of genotype and phenotype

Associated genes (1):
- XDH (xanthine dehydrogenase): implicated, IAGP PMID:9153281; IAGP

Disease: xanthinuria type I
A xanthinuria characterized by isolated deficiency of xanthine dehydrogenase that has material basis in homozygous or compound heterozygous mutation in the XDH gene on chromosome 2p23.
Identifier: DOID:0070452
Synonyms: HEREDITARY XANTHINURIA TYPE 1; XAN1
Parent terms: is a xanthinuria
